Organism: Homo sapiens
Source: DisGeNET, all sources
Class: Neoplastic Process

Score 0.3 or more (2):
HIF1A, NDRG1

Score 0.1 to 0.3 (4):
BMPR1A, PTEN, VEGFA, VHL

Score below 0.1, mostly text-mined (73):
CXCR4, EPO, EGFR, MKI67, SST, MIB1, AQP1, FLT1, MME, PGF, PLAGL1, PROM1, NES, SETD2, SESN2, ADRB2, ALB, ANGPT1, ANGPT2, BAX, CCND1, VPS51, CA9, CLU, DSC3,
EPAS1, EPHB4, FGF1, FGFR3, FH, HOXA9, HTC2, ITGA2B, KDR, LGALS3, MMP1, MMP3, SERPINE1, PLAU, PTPRC, RAG1, RBL1, CXCL12, SDHB, SLC2A1, SMN1, SMN2, SSTR1, ELOB, ELOA,
TEK, TGFA, TNF, TP53, TWIST1, VTN, TNFSF15, IKZF1, RNF139, SMUG1, RWDD3, HILPDA, ANGPTL4, DLL4, ACKR3, RHBDF2, PPP1R2C, MINDY4, TCHP, ZACN, MIR196A2, MIR200A, MIR200B

Disease: Hemangioblastoma
UMLS: C0206734
